Organism: Homo sapiens
Source: miEAA, GO Annotations indirect mature

microRNAs (44):
- hsa-miR-629-3p
- hsa-miR-148b-5p
- hsa-miR-15b-5p
- hsa-miR-150-5p
- hsa-miR-2116-3p
- hsa-miR-532-3p
- hsa-miR-603
- hsa-miR-342-3p
- hsa-miR-3156-3p
- hsa-miR-214-5p
- hsa-miR-6826-5p
- hsa-miR-4723-3p
- hsa-miR-188-3p
- hsa-miR-6800-3p
- hsa-miR-16-5p
- hsa-miR-6769b-3p
- hsa-miR-153-5p
- hsa-miR-6735-3p
- hsa-miR-655-3p
- hsa-miR-5089-5p
- hsa-miR-140-3p
- hsa-miR-1224-3p
- hsa-miR-5584-3p
- hsa-miR-5197-3p
- hsa-miR-6867-3p
- hsa-miR-6874-3p
- hsa-miR-6506-5p
- hsa-miR-619-5p
- hsa-miR-3185
- hsa-miR-3168
- hsa-miR-6817-3p
- hsa-miR-7110-3p
- hsa-miR-875-5p
- hsa-miR-1-3p
- hsa-miR-3183
- hsa-miR-6873-3p
- hsa-miR-1260a
- hsa-miR-4713-5p
- hsa-miR-6757-3p
- hsa-miR-377-3p
- hsa-miR-374c-5p
- hsa-miR-6845-3p
- hsa-miR-1260b
- hsa-miR-4493

microRNA set: ubiquinone metabolic process (GO:0006743)
